Organism: Homo sapiens
Source: Probes & Drugs

Targets (4):
- TGM3 (transglutaminase 3): covalent
- TGM1 (transglutaminase 1): biochemical pActivity 5.19
- TGM2 (transglutaminase 2): biochemical pActivity 7.11
- F13A1 (coagulation factor XIII A chain): covalent; biochemical pActivity 5.89

Compound: PD139700
